# intracellular part (part 3 of 4)

Organism: Homo sapiens
Source: Harmonizome dataset LOCATE Predicted Protein Localization Annotations
Set type: cellular component
Association: protein-cellular component associations by sequence similarity to localization sequences
Measurement: association by computational motif search

Any constituent part of the living contents of a cell; the matter contained within (but not including) the plasma membrane, usually taken to exclude large vacuoles and masses of secretory or ingested material. In eukaryotes it includes the nucleus and cytoplasm. (Gene Ontology, GO_0044424)

Genes, continued:
NPR1, EBF4, COPS3, GAP43, PPFIA1, LOC643675, LOC644422, CEP44, HNRNPA1P35, PADI2, CC2D1B, GYS2, PIGG, HES3, MRPS35, AMER2, CLSTN3, AIM2, LINC02908, DZIP1L, DUX4L1, NUCB2, NBPF6, IST1, EIF2AK4,
MASP2, BRK1, KIF4B, DUSP10, MPND, FANK1, DHFR, LOC653303, MPV17L2, ITGB5, ARMC5, RUBCNL, FOXD2, JAKMIP1, HAS1, PCMT1, AEBP2, ANO2, CASP1, PHF24, ACTL9, NKX3-2, NOTO, PPP5C, MSI2,
MEX3C, COL4A2, LRRC57, NFKB2, METTL16, PRDM6, GNPTAB, ISLR2, COMMD3-BMI1, LOC644383, PHOSPHO1, APLF, EDDM3B, MYORG, FAM185A, TSBP1, TAFA3, B4GALT3, GOLGA8J, BIRC3, CTSO, CYP2A7, PKIG, LOC440059, DNAJC5G,
KLHL2, MAFK, SNHG29, LINC01116, KNSTRN, NAV3, PDCD10, NOTUM, DNTTIP1, CCDC62, KLHL10, FAXC, POLR2E, LOC391405, DARS1, FOXI2, LOC392145, GRXCR2, KRT23, NFATC1, APRG1, MCM7, ACTRT2, ARHGAP29, KLHL38,
MOAP1, CHST11, KRT3, GOLGA2P11, CUL3, NUDT12, BST1, H2BC10, HINT1, HSPA8P14, BTBD10, HEMK1, POU1F1, MBD3, MX2, PLEKHN1, NCAPG2, DTX2P1-UPK3BP1-PMS2P11, MUSTN1, CD28, GZF1, MIGA1, LARP1BP1, ESYT1, MTR,
CHD6, GPN3, CSE1L, CDK10, NFASC, COL5A2, DCTN1, LTAP1, DPM3, CYLC1, PEX10, HARS2, FAM219A, MAP2K1, KLHL6, DNAH1, DAPK3, MAPK8IP1P1, MIS12, INIP, ABCA8, BRAF, EAF2, H3Y1, HPSE2,
GREP1, CHST8, CGAS, CCDC80, LGI2, FUBP1, LATS2, MRPL35, PEX12, DNAJC17, GRM6, OGFOD1, ARSI, PHACTR1, PHF1, DUX4L8, KIF5B, NME2, CCDC170, PJA1, ME2P1, DCAF7, MBLAC2, GCH1, C18orf54,
DDX19A, HERPUD2, GNMT, MTERF3, PCLAF, CATSPER3, NSMCE4A, CENPB, NPM1P39, ARR3, GFM1, ERGIC1, CCT6A, MAGEB2, KRT26, DENND1A, LOC651714, POPDC1, LRRC2, NUMB, EIF6, PIAS2, CDR2L, MCMDC2, PRKAB2,
LOC643605, MASTL, ACBD3, HRC, KRTAP19-5, KRT18, DCAF10, ESF1, HPDL, NFXL1, IL13RA1, ADAM17, FAM74A4, CAPN1, ASB13, MARCKS, FHDC1, AK5, ISL2, LOC402269, LOC390846, LRRC63, MUC2, EEF1D, PPFIBP1,
AP3D1, NFKBIL1, GOLGA6L22, ANXA9, ARHGAP28, NUDCD1, PAICS, ANKRD55, IMPG1, CTAG1B, CCDC28A, ACTA1, CPNE9, CNOT11, BCKDK, EEA1, FLJ45513, PNPLA8, ASTN2, COPS2, PDE7B, BIRC6, COL18A1, LRRN1, DDX23,
CARF, MUC7, DNAJC11, C10orf88, LINC02871, FOCAD, PWWP3B, CFAP276, CITED4, LGALS7, INSL5, MBP, MLST8, NFYC, FBXL14, NXPE3, COXFA4L3, PFKFB1, ABHD14A, HMGA1, LGALS2, KRT25, LOC285299, KAT8, ASB15,
ELL, IPO13, MRPS31, IFT57, POTEJ, LOC647145, GATA2, ISOC1, PFDN2, CA6, CDIPT, C2CD4A, ATP11A, PCSK6, FAM149B1, CYP4F12, GTPBP4, PARD6G, ETV3, PHF8, LOC390933, BCL2L10, IMP3, FMO1, DHRS12,
AR, GGT4P, ANKRD17, MPO, ESRRB, C1orf198, NUP42, LRRC14B, FANCA, GPN2, LRRC74B, DIPK1A, INPP5F, LNX1, KRT6B, GCM1, HMGXB3, CUL4B, COQ8A, BRD1, NKX2-1, HCFC1R1, M6PR, FASTKD5, JARID2,
AXL, C6orf136, PALMD, ARX, FADD, NEURL2, FAM43B, ANXA10, INTS15, KIF18B, DENND6B, MRS2, DHRS7B, EPB41L1, ADH1C, ABHD8, CLRN1, POLR3C, MAP3K21, DNAH7, FCGBP, PFN1, MNDA, LINC02860, IFIH1,
HTATSF1, LINC01239, GFAP, EXD2, NMT2, PBLD, POTEG, HSD17B7P2, LIFR, ENTPD4, MINAR1, AFM, P3H1, AARS1, SEPTIN4, C16orf82, COQ3, EXOSC3, LINC00523, BOLA3, COX6A1, CIB3, BPHL, ZNG1C, CCT8P1,
RETREG1, HMGN2P7, IFT46, COL12A1, HSPH1, PID1, CGREF1, GBE1, CD9, FBXL9P, DSG2, GPC4, H2BC26, EXOC3L1, MAOB, NFRKB, MTERF2, CR1L, ARFIP2, ARMC2, GALNT2, KLK14, LINC02899, KDM2A, DBP,
PDRG1, GMPPA, CEP128, ERCC6L, OCEL1, DHRS2, CLRN3, BMAL2, CEP120, ICMT, METTL2B, LIPM, MTHFS, CDC14B, GIPC1, GATA3-AS1, ACOT9, CENPA, CPNE1, CDKN2B, BAALC, DLG4, EIF2A, DUSP4, MRPL3,
CELF1, CEP170, MCTS1, CFAP100, CDCA4, WASHC2A, IER5L, MIOS, MGA, COX6A2, NSUN5P2, PPP1R3F, BACE1, KIAA0319, MYEF2, PAQR3, AMPD1, MRPL18, FTSJ3, FREM3, GABPA, OBP2A, KHDRBS1, NCKIPSD, ODF2,
KLHL21, KIZ, ALKBH4, IQCN, APC, OPTC, CHEK2, GABARAPL3, NUSAP1, LIG3, FBXO6, FUT6, FRYL, PAQR7, LYPD1, BRD10, AARS2, POU5F1P4, KRT2, PDX1, CHIC1, KLRC2, ADA, NLRX1, MMEL1,
HSD3B1, CXCL16, DDB2, ATL3, NUP37, HRNR, IQCE, HSD11B1, SLIRP-OT1, HELZ, LRRC31, ARL16, DUSP19, DNALI1, LRRCC1, CDK7, GGT7, CAMK2A, CDC42EP3, LIMK2, P2RX7, IFI27L2, DAXX, MAGEA10, FLJ46284,
RIPOR2, SHOC1, CRBN, FAM217B, ERP27, ANGEL2, ATAD3C, NR0B1, CDK5R1, CEACAM16, IQCH, AQP9, AKAP12, LYPLAL1-AS1, CIAO1, ITPK1, MIR9-3HG, CD300A, CACNA1H, BIRC7, PRKD2, LOC442572, NPEPPS, NRCAM, DMRTB1,
LOC441241, FAM182A, HSPA4L, MAP7D2, NTRK1, N4BP2L2, DMWD, GALNT16, PRDM1, PANK4, MOG, CCT8, MAMDC4, PARP2, FBXO31, BARHL2, PLGRKT, FRRS1L, PABPC1L, DCAF12, CALHM3, NFE2L2, CDH13, ATMIN, NANS,
NAT10, NR5A1, KLHL27, CCNL2, KATNAL2, METAP1D, IKBIP, PPCDC, CSNK1G1, B2M, HDGF, CIBAR2, AKR1B10P2, DPP4, CHMP4A, HNRNPUL1, C14orf39, CNOT6, CEACAM5, PRDM16-DT, B3GALNT1, ALDOA, OGA, CHCHD2P10, PRDX3,
DACH1, PCDHGA1, GPS2, ATXN2, CCP110, COQ2, PRB2, CUL9, POLB, AMER1, DPH2, PHKB, ATP6V1G1, BASP1, BCL7C, PGBD4, KIF2B, PRKCQ, LINC00865, PNLIPRP2, LDHD, LOC390282, ACTR3BP5, HEXB, ARMCX5-GPRASP2,
PARP10, LOC650024, CNGA1, EPM2A, GRAMD1A, MRI1, HSF1, FATE1, CAMK1, PAGE2, KIF17, HSP90AA6P, DDB1, CHORDC1, CASS4, KRTAP5-9, MTHFSD, CLDN23, DOCK6, CYP2U1, GSAP, ILF3, CFAP157, GOT2, GINS2,
BCKDHA, PDE6D, HIPK4, GNA12, OSBPL1A, LINC00474, DNAJA2, PHLDB1, LAIR2, INSM1, IFT172, PODN, POM121L3P, GTF3C4, MINDY4, ARIH2, LINC02693, MINAR2, KIF12, DOCK2, ABHD6, LINC00632, H2BW1, MTAP, NUP210L,
CETP, DALRD3, DENR, ANO4, IL18RAP, CES1, ING1, C21orf58, PNKP, DDIAS, OFCC1, INPP5A, NKX2-6, P4HA1, MPI, ARID3A, ELF1, CDKL3, DNAH8, MTMR11, EXOC5, H2AC1, PRDM15, NFIX, JUP,
KDM5A, COX18, LOC644961, ME1, NUF2, BAZ1A, PPAN, GCAT, IFI44, APBB3, GALK2, PM20D1, GATD3, IGSF21, FANCC, CSAG2, CLTB, UTP25, DNAAF9, OSBP2, DPEP3, ASAH2B, LOXL1, DPY19L2P1, LOC645485,
ERI3, CACNA1B, CENPBD2P, GTF2IRD2, FAM89B, HES2, GYG2, CCNC, ALDH1A2, LEO1, AMMECR1L, KNTC1, AIMP2, LINC00615, KLRA1P, FBXL6, DNAJA4, HSPB2, NHEJ1, LSM5, APOBR, HDAC11, HIVEP1, ESRRA, ATG4C,
LOC200726, CPNE3, AMOT, CLDND1, NOSTRIN, ANKZF1, DGCR6L, BRWD3, PACRGL, FARSB, HCG4, ENC1, HHIP-AS1, MSC, MMACHC, MAP3K1, AP1B1, ATCAY, CARD18, ARHGEF10L, FBXO11, NR4A1, CYRIA, LGR6, CDV3,
CDC42BPB, MARVELD3, EIF2S1, BRMS1, DNAAF3, NUP153, FOXK2, LMNB1, DIPK2A, CYP2J2, PDS5B, PPP3CA-DT, OCM, AMPH, EMX1, FBLIM1, MCUB, ENPP6, ITIH5, LY6K, GPM6A, FNDC5, F8A2, COX6B1P3, METAP1,
GID8, KANK3, ATP5ME, PCDH20, ANAPC15, EGLN2, MN1, LOC645626, MOK, LINC00971, INTS1, C1orf94, DDX4, MOB3A, HMG20A, HTR3E, PINX1, PARP15, GPI, CADM2, IL33R, DCPS, ALOX12B, CD55, KLF3,
H3P16, NKAP, WASHC2C, DDN, HMGA2, MAP3K5, GLI3, ANKRD36C, KY, EIF3H, ATG2B, HSPA13, NR3C1, NDRG2, ARID5B, LOC442446, EPDR1, HNRNPA1P66, CDR2, MTFR1, EAF1, HMGN2P6, LINC01122, MAGEA3, MVD,
LOC642648, HNRNPA1P63, MTSS2, LIMS2, OSBPL11, PPIB, TMT1B, LOC642692, NDUFAF4, ADGRB1, KANSL1, FNDC1, LOC645967, LOC728819, CCDC190, HERC1, GRIK2, LOC441454, NLGN2, CACNA1D, IBA57-DT, JMJD7-PLA2G4B, COX7A1, C16orf46, CALU,
FRY, HMOX1, MARCHF11, CT47B1, CABYR, DCUN1D3, CCNI2, CASP16P, CNKSR2, OGFRP1, DYNC2H1, LUZP2, NEUROG3, GBP7, PIGU, CLXN, PLEKHO1, MTMR4, CP, BMF, PPP1R2B, PHLPP1, GALNT1, HMGB1, ADSS2,
DUX4L11, LRIG1, HP1BP3, CD200R1, LOC392364, NUMBL, LOC388553, PHLDA3, COX7A2L, AFMID, DDHD1, KRTAP10-9, HNMT, ITIH3, FBXL7, DKFZP451A211, KRT8, C11ORF48, CEP57L1P1, FCHSD1, IL11RA, LOC642677, PDLIM2, GRK7, EGR4,
ACTR1B, HNRNPA3P1, C1orf105, POU3F3, LOC390877, LOC286177, IL22, CDC16, NBPF5P, MED11, FKBP2, ABCA11P, PIP5K1A, HYDIN, C5orf47, ANXA5, PEX26, C5orf22, ALAS2, ATP7A, LOC643381, LOC646652, PRMT3, IFI30, KBTBD12,
PDK3, FBXL3, NME1, GGH, DTYMK, LOC442064, C1R, FAM135B, FNIP1, CRYGS, NEO1, BFSP1, TSLIG2, DDX41, FCRL2, NDC1, KIAA1210, MRFAP1L1, AQP7P2, AQP6, ASZ1, MMP25, CES1P1, EPB41L3, HMGCS1,
LCN12, EIF2B5, MCAT, MDP1, KIF27, CREBL2, LRRC30, C7orf33, CCDC172, P2RY11, POLD3, ATP6AP1, PRAMEF22, ALG6, FERMT1, ARMH3, CDYL, CYP2D6, CCDC47, MIMS2, MCM5, FOXB2, LRRC77P, GNG2, KRTAP27-1,
LRGUK, FOXN1, DUXA, FKBP6, FRA10AC1, HNRNPA3P6, LIN7B, NUDT21, PRAME, ASB14, MAST2, DYDC1, LHPP, GPC5, C5orf24, MRPS34, IL6ST, CD14, KANSL2, MED9, LINC01446, NBPF10, GPATCH1, LOC646853, DXO,
MADCAM1, MTMR14, PJVK, BTN1A1, LIMD1, BUB3, ALOX5, PIBF1, CENPO, PPOX, METTL2A, GLIDR, PRECSIT, ADCY9, IP6K1, H2BC1, CBR3, ODAPH, DEPDC1, ALG1L6P, IFI16, NKX2-3, BIRC5, DDX39A, FRG2,
LIPT2, PRH1, CD274, MAGEC1, C19orf48P, PRKD1, MTO1, MTMR10, LINC01011, PDPN, CEP152, MINPP1, NCAPH, CIRBP-AS1, MKRN4P, LRRC37B, LOC441907, DRC2, OSBPL8, DDX11L2, CREB3L4, RACK1, CPSF7, LOC653380, MRPS18B,
EYA3, PRAMEF15, DOCK4, HARS1, GPHN, GOLPH3L, LZIC, OSGIN1, CCDC42, N4BP2, FOXP3, CNTF, METTL9, FIGN, NEB, EIF4A3, CNOT1, LEUTX, MPP3, DHCR7, CEP85L, PRXL2C, ATL2, ITPRID1, PRKACA,
LINC00520, MKRN8P, TLE5, HS2ST1, DET1, NSUN6, PLEK, KLK1, CTIF, HGH1, CA8, NNAT, STEEP1, POLR1G, ASGR2, LOC441239, PRMT7, PKHD1L1, MYH7, ABR, EVC, LOC401220, BEND6, POLR2I, PIGX,
ERC1, MIR1-1HG, BAG5, LCLAT1, GRB7, LINC01551, ACTR3, DDO, CNOT10, CALHM6, LOC646836, MORN2, C6orf15, CLINT1, CCDC24, PLCD4, LDHC, KIAA0513, FKBP11, CDKN2AIP, LYRM1, PPARGC1A, C11orf42, LINS1, POLG2,
ERN2, PNMA3, GALE, GCNT7, HOXA3, NDUFAF5, KRI1, HSPB7, LOC390937, MTERF1, FLJ20712, EHD2, CIART, BCS1L, CDC40, MROH9, CIC, CNGB3, PCGF3, LRRC71, CYP7B1, LOC645553, FCRLA, MRPL23, MAP2K6,
B3GNT4, MRPL28, HCFC2, ATXN1, NOP56, ASIC3, FHL2, PDE4B, ELF3, MAN1B1, GMEB2, ADCK2, MYO6, AFDN-DT, FKBP1A, KSR1, BCCIP, MGAT5B, PABIR3, NKX6-2, KLF6, CHIT1, GMNC, CCDC169, BTF3,
DDI2, GARIN1A, PLET1, IDH3G, EMC6, AFG1L, NPDC1, HEATR6, HSF2BP, DDX12P, BRME1, ASCL3, PAQR8, GALNT18, CHCHD6, LOC644215, CD2AP, IQCJ-SCHIP1, DPM2, ITIH6, FRG2B, NUDT6, CROCCP2, EPB41L4A, ANKFN1,
RFLNA, NUBP1, ACOT6, CDK9, BNIPL, CCDC178, ABCC11, CYP4B1, C3orf70, CIB1, AKAP6, ASPH, MAGOH, BCLAF3, FASTKD2, PALS2, LOC402641, IFITM5, CLEC10A, COMMD4, CNN2, MOCS1, NUP85, EGR1, MGC39545,
FGF5, LOC342293, NAIF1, CTAGE6, HNF4A, MYO7B, PCP4L1, CASZ1, ATRIP, PACSIN2, CNTRL, AAK1, CDC42SE1, NUDT1, HOMER2, GPR143, PMS1, CCDC196, HOXA11, LSS, IL15, GIPC3, ACOT1, PITX2, CDCA2,
NDUFS7, OPTN, JAK2, ADNP, CYP11B2, HSD17B1, BZW1, FBF1, IRF1, NXPE2, CRELD1, ARHGEF12, DUXAP9, CPAP, CDX2, EPB41L4A-AS1, PLCXD2, MKRN1, FRMD4B, HPRT1, CCSER2, CNTNAP2, AADAT, HEBP2, GABRB3,
CUX2, GMIP, ANKRD46, LINC00242, MGAT4D, CLCN2, ECE2, ADD1, CEP290, PDLIM3, EFCAB8, MIR924HG, DENND1C, OTUD6B, C9orf43, CDK2, MLXIPL, MYL4, ARHGAP27, CDCA7, ARRB2, GCC2, KDM6A, GIPC2, GLO1,
PCDH11Y, ERN1, NDUFA10, AMHR2, ANKLE1, BBOF1, LOC389405, CGNL1, GPER1, MFAP3L, LINC01020, IRS3P, C1orf52, RAB5IF, LOC389906, NASP, LOC100653049, ABCC5, CNOT8, PHKA1P1, OSBPL9, ACAP2, CCNJ, PPIP5K1, CROCC,
DUSP8, LOC646588, NR2F1, FLVCR1, NENF, MBD6, PSME3IP1, PALM3, C22orf39, GPR137C, CPN2, ABHD17AP3, KIF1B, MTF2, EXOC5P1, EBF3, CHMP6, BAG3, GTPBP10, MMD2, FOSL2, MEIS1, CAMK2N1, HES6, DNAJC12,
KIAA0753, LRRC40, FLYWCH2, CASP3, KLK8, HMGB3P22, DTD2, MYOZ1, TNFRSF10A-DT, CYBRD1, ABCA15P, AIFM1, PREX2, EML2, GPS1, ARPP21, H6PD, PINK1, SPATA46, DLX6, C14orf93, ACSBG1, EXT2, PGK1, DUSP2,
CALD1, LRP12, GOLGA2P2Y, MRPL12, PRKAA2, KLRG2, FIGLA, TSLIG3A, CCNYL1, KRT28, LINC00526, LRAT, ARFGEF2, PMPCA, ARL11, KAAG1, PRND, NT5C1A, PITPNM1, BHLHE41, CTAGE10P, FKBP1C, BIVM, PIK3IP1, FAM167B,
ALKBH3, PCBP3, MYCN, PPIF, CDK6, CDK5RAP3, MRTFB, LYSMD1, CABS1, C2orf80, CARM1, GCC1, POU5F1P3, MTHFR, CCNE2, KLF15, LPGAT1, ACOT2, TMEM273, FXYD5, CHST3, ASAH1, CAPZA2, MCUR1, MED16,
EXOSC6, MYLK2, DHX8, SHLD1, JRKL, EIF3M, ACOX1, PIAS4, CACNA2D2, KLF17, IL1R2, LINC00842, OTULINL, LOC390876, CCNY, DMRT2, NANOGNB, CAMTA2, LOC127011, LINC01138, LIPN, LDAH, BTBD6, LAT, MFN1,
LINC00310, ARL6IP4, HNRNPA3P3, HAAO, FAM228A, CBX5, LOC644852, ASB6, HEXIM1, COL16A1, KIR2DS4, ADAT3, ELAVL4, CSF2RB, LOC389033, CDCP1, HS3ST1, CYP2C19, ANXA8, GNPTG, H2BC13, CCDC63, KLHDC9, ATP8B1, PIWIL1,
ENAH, CAND2, LINC00313, LOC285484, COBL, NUDT16, HORMAD2, NRK, COL6A5, CARS2, MPZL1, CYREN, ALYREF, C20orf173, FOXO3, EFCAB9, FRS2, CFTR, NAPB, CCAR1, ELK1, POLR2C, CHAMP1, LOC440982, FAM135A,
LDLRAP1, MAD2L1BP, FBXO7, NXT2, POU2F1, NINL, LOC643896, DDX60L, LOC648149, FASTKD1, NOB1, A1CF, NOA1, NOMO2, CDH26, LZTS1, CCDC9B, PDGFRA, AK2, NAA50, ADPRH, FBN3, LLPH, PLEKHG5, C21orf91,
POLR3F, GALNT12, PARVB, PARP9, PPP2R5D, C17orf100, HYCC2, ABLIM1, MATK, CIITA, GALNTL6, MSRB2, CTAGE15, ABCF3, ABCC9, GNGT1, MORF4L2, POLR3D, DCDC1, HNRNPK, HRES1, CHN2, CYBC1, AGBL1, CALML5,
NOL4L, IQCC, REXO6P, HACE1, CFAP74, CUL4A, IL17RB, GCHFR, PIGL, OOSP1, FTH1, AUP1, KLHL17, FIRRM, BZW1P2, KLF10, GREB1L, MFNG, ASTE1, GLCE, MRPS9, GGT8P, CLN3, IDI2, MALT1,
GARNL3, MAP1LC3BP1, CYSRT1, ARL3, OTUB1, GOLGA8M, BMI1, AGO2, FAM78A, MYOCD, AP1M2, CFAP119, DPT, HECW2, APPBP2, NLE1, PPP2R2B, ARHGEF28, NUP93, C19orf47, LETM1, PNPLA2, CCDC40, INTS11, MON1A,
EEF1A1P5, DRC4, ADCY2, ORC4, ALAS1, GINS4, BCAS1, NBPF8, NCOA1, IL20, FXR1, MCFD2P1, HERC2P9, OGT, POU3F1, KCTD2, GBP6, KRT13, C3orf49, DTX3L, FKBP4, HS6ST3, EIF2B4, CRYM, FAM27B,
EGLN3, PPIL3, CS, COPB1, AFAP1L1, VIRMA, NFYB, NFKBID, LOC646179, FCGR2C, MBOAT2, GORASP1, AFG3L2, CASR, CCDC182, MROH2A, CCND1, COIL, LAX1, HMGB3P27, GRHPR, HSD17B6, BRF2, GLT8D2, LTBP2,
LOC646719, DIPK1B, ANGPTL8, GLYAT, LDHA, C1DP2, MANF, GAGE13, COL15A1, BYSL, LRRTM2, PRLR, LINC01235, CIMAP1C, GCSAM, LOC645177, AASDHPPT, HK1, GUCA1B, PPM1M, PRKAG2, ARAP1, CRLF2, OTX1, HNRNPU,
CHCHD1, FOXI1, DDC, CRYBG1, NARS2, HACD3, KCTD5, NMNAT3, FKBP5, ENPEP, LGI1, CDH11, GPRASP3, CDC25C, CPPED1, COMMD5, EED, CABCOCO1, CRTC1, MC1R, LSM10, MAPK8IP1, GCG, GADD45G, NRDE2,
ANAPC1, MAP1B, MYO5A, BSDC1, PALB2, GAPDHS, ATP5PB, KCNQ1, ANKRD20A8P, IFT22, LOC643634, ABCE1, NME1-NME2, BORCS5, CDC45, ADH5P2, LOC644436, MCIDAS, LOC650157, DHRS3, EXTL2, TENT5A, ODAD2, DNAJC8, CCIN,
NABP1, LOC101930241, CPSF4L, CRX, CCDC184, IFIT5, CCDC82, KBTBD8, NAT1, APOL4, ASB12, STPG3, OS9, GOLGA6L1, LHX1, LOC729316, EHD4, FILIP1, MBOAT1, PRKAB1, NUP58, PCMTD2, KATNB1, ATF6, ECPAS,
PRDX2, KPNA6, FKBP1B, PREPL, APBA3, MSH4, GSTA3, PBX2, ADH5P4, ITIH2, CIMIP6, MICU1, CDK18, PLOD1, PDCD2, ACSM2B, MSN, LSM4, LOC646862, BOLA2, CYP2S1, KIRREL3, CCDC140, GCSAML, FAM124A,
LOC441488, LOC645434, GOPC, CWC27, RMC1, LINC00205, PPP1R13B, PARG, PBX3, CNTN6, CHCHD2, CALB2, LOC729305, AVPI1, ACADSB, FABP2, BAG2, KRR1, DNAH5, PAIP2B, RHEX, EIF4EBP3, BEX2, ERCC4, CD48,
LCN2, CIDEC, MAML2, PAXBP1, PLEKHG7, PFKP, NEK3, PGM5, HOGA1, H1-3, CSTF1, ELMOD1, L3MBTL3, EIF2S2P7, FLJ36848, CLHC1, PI4KA, LOC400879, C6orf141, POGK, CES3, OGN, COQ10B, FAM241A, HPS5,
FCRL3, GLS2, HSCB, HIC2, CDKN2D, FCF1, NBPF15, LYPD3, HSPB8, GRB10, NACC1, KRT9, ANGPTL4, CAPN2, MOB2, PPIAL4G, LINC02875, ACAT1, NQO2, ARMCX4, MACROH2A2, EXOC8, TEX56P, EEF1AKMT1, LOC646066,
LRFN4, HYAL2, FAM231D, CNTNAP5, BTBD8, COL9A1, MSTO1, AKR1B1, KLHL41, PELI1, EIF1AD, NAGA, LLGL1, CDH6, C12orf76, PRKG1, POLR3B, CIBAR1-DT, CD200, MISO1, INSIG1, HRK, BPIFB1, FUBP3, POTEH,
FXN, CDC42EP5, FAM169A, NRSN1, GOLGA6B, CFAP69, MRGPRG-AS1, ABI1, MRTFA, METTL26, AKT1S1, ESRP2, KRTAP4-11, ITGAD, NAP1L3, COL4A3, DUSP6, CISD2, FNBP4, KLHL31, PHKG1, ERLIN2, HOXA4, CICP18, LGALS12,
FAM66E, LINC01501, C1orf226, MAN2B2, LDB2, GSTO1, ENTPD3, KREMEN1, BAG1, ITSN2, LOC285442, ABCC3, MPPED2, FUT3, JAK1, GOLGA2P5, LYLDT1, H3C1, CABP4, MAP7D3, NTMT2, ALDH6A1, MAGEA12, LOC642669, ENSA,
LINC00208, IRX6, OCM2, HLA-DOB, BNIP3L, HES5, LTK, FABP1, ADAM9, CERS1, DKKL1, PPP2R5E, CCZ1, CDC42P6, FRMPD2, GSK3B, CBY1, GSTA5, ACAP1, ICA1L, KLF1, LRATD1, MCM10, CHSY3, KIAA0586,
CATSPERE, LINC-PINT, ANKRD9, NEURL3, EGR3, NHSL1-AS1, IL17RE, CD244, ASL, IDH1, PARM1, PIK3CA, BCL3, DNAJC6, DHRS4L2, IDO1, MSH3, CASKIN2, ING3, ALS2CL, ACBD5, SPATA31G1, CYP27A1, ITGB3, PAK1,
MORN5, TENT5C, EPPK1, CSN1S2AP, HLA-C, CPSF3, ALX1, BCAS2, COMMD7, PDPK1, ARID4B, LOC643327, GLYATL1, LOC441268, TMEM94, NDUFA13, AP5S1, HBD, FOXO4, BLMH, EXOSC1, CCNI, RETREG2, GNAI2, ACOT4,
ASMTL, ATXN3L, AP3S1, PFKL, CRB3, NUP98, MYSM1, DHTKD1, ATF1, COX5A, ACYP2, NCMAP, NRDC, CCDC85A, LINC00303, LMNA, KLRC3, C1ORF134, NUAK1, HOMER1, OAS1, PAGE4, FGD3, C2CD5, CLEC14A,
FIBP, FOSL1, ARSA, ANKRD29, DYRK4, GIGYF1, GNG11, JAKMIP2, KDM5D, ASPG, GADD45A, HNRNPC, JPT1, TWNK, CCDC116, CUL1, SAXO4, AJAP1, ANKRD13C, FAM131C, NANOS1, ANKRD60, WASHC4, MEPCE, HINT3,
ANKIB1, DLX5, ANKRD23, HROB, PLP2, JUN, MAP3K3, DYRK3, NEUROG2, FAN1, SAXO5, ALG2, IKZF2, ACSL1, LMOD1, MPPED1, KNCN, GCOM1, ABHD17B, EIF4EBP2, DOCK5, LHX6, BBS4, DAZAP2, CCDC144BP,
NME8, ERCC6, LOC653581, PABPC1L2B, CIMAP1B, H4C16, MDFIC, COPS8, EMC9, NAIP, CTNND2, HARBI1, MORN3, PEG10, BKGD, PPP1R14C, PPA2, COQ4, NAP1L5, GPANK1, ATG9B, IGDCC3, ACSM4, CABIN1, ATP2B4,
LINC03124, MTMR9, APEX1, CDK2AP2P3, COXFA4L2, DGCR2, CCNL1, LOC283710, EXOC2, PARP4, CTPS2, APRT, NOS1AP, ATP1A2, PPP2CA, OSGIN2, COQ7, CRCP, PHC3, HAUS2, CENPV, HELB, FAM90A3, CHLSN, PGS1,
CDC34, FAM81A, GON7, KRT18P36, TEX55, OPA1, DPYSL4, DMD, APTX, MUC5B, BRD2, DUSP1, OTOP1, CCDC154, ACTL6B, ADIPOR1P1, PRKACG, FIZ1, ASRGL1, ANXA11, OSBPL7, GAR1, KCNAB2, LRRC10B, PCDH17,
HNF1A, NKD2, C1QTNF3, BAZ1B, HOXB6, BAHD1, MIER1, CEP85, DHH, HCLS1, EZH2, HLA-DMA, GRAP, FUCA1, IPO5, EDDM3A, MMP15, PIP4K2C, HIBADH, AGXT2, ONECUT2, MANBA, CHADL, LOC642361, KRT77,
ANKRD30BL, CLCN1, NFKBIB, FOXL2, ARFGAP1, CCDC148, ALDH1L1, CCNA1, BIK, H2AC8, NUDT13, IMP4, ANKRD42, NANOS2, PRDX5, CTU1, IKZF5, LOC642574, LRPAP1, NBPF9, MYL10, ELMO2, ADH7, PECAM1, ECM1,
PBRM1, GORAB, CBR1, LAIR1, NIBAN3, CCDC162P, CALB1, FAS, ENTREP3, DPH3P1, HDC, GAB2, KHDRBS2, MAN1A1, ABCD4, NDUFAF3, NOL12, FOXN3, LRCH1, KLRF1, MOBP, LINC01556, ARPC5L, AXIN2, ABTB1,
PFKFB3, GTF2F2, GHRHR, LINC00243, PHC1P1, PLCG2, LRRC73, MYRF, BICD2, FRG1BP, LOC644504, DYNLRB2, DAPL1, CARHSP1, LINC00639, NUDT18, PAK4, FRS3, C1QTNF12, BMS1P1, BNIP1, CCDC102A, DSCC1, ID3, HSFY1,
KCTD11, CLK3P1, LIPK, CDKL2, GIN1, ATP5MG, HM13, DHX35, FBXL13, LINC00710, DYNC1LI2, MIA3, PRAMEF12, GFPT1, LOC401052, MAGED1, FAM90A1, NDUFA1, DYNLT1, NFATC4, PKNOX1, LINC01120, EPN1, ARRDC2, GAK,
AMDHD2, FBXO30, DGKQ, NOVA1, IMPA2, CXXC5, PIGO, CYP7A1, DCTN6, EEF1B2P5, B3GALNT2, ARHGEF40, CDCA3, TSLIG3B, MRAS, SMIM26, CHAF1A, FGD2, POLG, ECSCR, PACS2, LHCGR, FIBCD1, CLLU1-AS1, LAG3,
BTBD9, MTNAP1, PLK1, GSN-AS1, OSBPL5, GPATCH2, ACLY, DRAM1, C6orf58, LRRC75B, ARL4C, OLFM1, NDUFA7, MOSPD1, CT55, PPP1R1A, MAGT1, BDNF, CENPBD1P, APIP, KRT80, BAGE, FSD1, ANKFY1, CD24P4,
CDKL5, COL6A4P1, LINC01618, EIF2AK1, KIF18A, CDK5RAP2, EID3, AIPL1, DPEP1, POGZ, GSDME, NOC3L, DHX9, CMAS, LAS1L, CREG2, IMPDH1, NCK2, PLEC, IGKV1OR10-1, MCEE, NFIA-AS1, PMEPA1, GALNT10, PAK5,
PABIR2, POLA1, NKAPL, BMP2K, OGDH, LOC441167, DHX15, FOXA2, NFX1, G2E3, C18orf63, GAS6-AS1, CTNNB1, MED1, POLE4, HECTD3, MTPAP, CBARP, IGFLR1, NEUROD4, MIPOL1, BACH1, ARAFP2, LINC02914, LOC645272,
GANAB, GOLGA2P7, PAPSS1, CATIP, FLJ40039, SIRAL2, MLLT1, MGARP, GAGE3, CRTC2, MTRR, JAG2, NUBPL, KIF5A, GRWD1, COL20A1, C1orf54, LOC441052, MYO9B, FIBIN, PDE4D, EIF3B, FKTN, DLEU2, ANKRD30A,
LOC646484, ACTL7A, FGF20, POMT2, LOC643888, LHFPL3, C19orf53, LYSMD2, ERLEC1, NRG3, ANKRD44, KLHL28, NCAPG, CHCHD2P6, LINC00527, ATP2A1, GYS1, CYP2A6, LOC81691, KRT18P8, HNRNPF, PLEKHA1, FBXO48, KRT5, KRT16,
NIPA1, GNPNAT1, CTNNA3, ABHD17AP1, MRM1, BTN3A3, PA2G4, HDAC6, ALDH1A3, KRT71, CDRT15L2, FAM186B, PHOX2B, PABPN1L, MRPS28, CYP11B1, ABCA1, METTL18, CDKN1A, MTCL1, IRX5, LETMD1, DIAPH3, ATP5PO, BDP1,
ENPP7, PDE1C, FXR2, ATRN, FAM171A1, HLA-DOA, CERT1, KRT8P11, LOC440386, LAP3, CYTH2, ARC, FMNL2, CDK20, HDGFL2, POLR2J, FRAT1, COX7C, C1orf174, ATP6V0A1, PEX5L, FAM162A, CIB2, CCDC54, MRPL10,
MAGEC3, EGR2, MVK, BRD7, LIN28B, MARCHF9, FSAF1, CDK5, NEK1, C1orf116, NAP1L1, LIMA1, LCP1, BABAM1, ATP5F1D, FABP9, GTF3C3, LINC00900, ATP6V0D1, HERC6, HIRA, NIP7, GNS, LOC388780, NXF4,
COL4A6, IL17RA, NES, P4HTM, AKAP8L, CFAP221, CRYBA1, FAM74A1, CFAP97D1, HOXA5, KDM4B, NSMF, DOCK7, MBOAT7, LOC643997, HAS3, ABI3BP, CASC15, ARFGEF3, GDA, LRRC9, SOFU1, FBL, NREP, CCDC158,
GCLC, NAA80, LRRC49, HAUS1, OGFOD2, ALPK2, MCL1, DHRSX, HLA-DQA2, MRAP, LRRC56, IRGM, OSBPL10, NHSL1, KLRC4, NKD1, ATOH7, PCSK1N, NAA20, CHMP3, C17orf78, COMMD8, LOC648987, NF1, CAPN11,
BCL2L13, GTF2H3, KLHL12, BCRP3, MAGEC2, POLRMT, CCDC7, FAM47B, PALM, NRIP2, C2orf69, LOC441124, PITX3, CYP11A1, HEY1, MICAL1, LGALS9, MGMT, CRYBB3, DUX3, DUS1L, PPP4R1L, NPFF, LOC644838, ATG101,
ATP13A1, ANKRD35, ERBB2, HEATR4, NPW, IGDCC4, EPN3, CARD17P, MAFA, METTL21A, FAM114A2, BTNL3, PRKY, GCNT2, ARMC10, KALRN, CHAF1B, HAT1, LCN6, MYH11, FOXD4L1, POTEC, SELENOH, ELAVL1, LGALS8,
GGTLC2, ARHGAP27P1, HBG2, ABHD11, ADAMTS9, MYH16, CSTF3, DUSP9, CDSN, LOC441956, DRG2, CDK17, E2F7, FAM168B, IQGAP3, MBTD1, H2AC19, MS4A14, FANCG, ENGASE, PIK3CD, ANK2, FLNA, NUDT2, ANXA7,
MYL11, BTG1, GALNT9, PCF11, NSUN2, GEN1, PAN3, ACVR2B, PIK3C2B, ICE2P1, MYO1B, NOP9, AFF4, ATP1A1, LONP2, NKAPP1, LDC1P, NCBP1, MED30, LRRC34, CORO1C, KCNQ5, BAZ2B, KIR2DS1, ELF2,
BTNL2, NCOA3, ANKRD36BP2, ANLN, CNPY4, CAPN15, BID, PRDM8, MSH2, RTL8A, CLYBL, NKAIN4, ATP5PF, POGLUT2, ACTR3B, EVX1, ATP1B1, CLOCK, CDHR2, PIGF, DLG2, KIR2DL4, MRPL39, PRDX1, NFE2L1,
CDC6, CRAMP1, MGAT4B, H2AC7, NFAM1, MRPL49, CYP2F1, PITPNC1, MAPK8, CDC37L1, PACRG, IFFO1, MYPOP, HAUS7, KLHDC4, NAA40, NLGN1, BCL6B, GPR180, NLRP8, CYB5R2, CCDC121, IL22RA2, ADORA2A, HOOK3,
GABRR3, NEIL2, PCDHGC4, COLGALT2, EP400, ELMOD2, GSTP1, LOC642929, ATE1, FOXR1, HEATR1, KATNAL1, MCCC2, GTPBP8, HIC1, GPR35, CKM, PKP3, IFT43, FBXL8, LOC643520, HBZ, CCS, SLC71A3P, FAM90A22

Link: http://locate.imb.uq.edu.au/searchpages/HumanGO:0044424.shtml
